Organism: Mus musculus
Source: miEAA, miRWalk GO mature

microRNAs (7):
- mmu-miR-136-5p
- mmu-miR-15a-5p
- mmu-miR-181a-5p
- mmu-miR-301b-3p
- mmu-miR-425-5p
- mmu-miR-541-5p
- mmu-miR-7b-5p

microRNA set: GO0045502 dynein binding
